cell cycle progression: delayed
Saccharomyces cerevisiae S288C, Saccharomyces Genome Database phenotype annotations

Progression of cells through the mitotic cell cycle.

Child terms with annotated genes: cell cycle progression: delayed (camptothecin) (1)

Genes whose perturbation gives this phenotype (14):
- DAM1 (Dam1p): dominant negative, classical genetics, cell cycle delay is slight PMID:20928940
- POL2 (DNA polymerase epsilon catalytic subunit): reduction of function, classical genetics, elevated temperature (34°C), Flow cytometry analysis of G1-synchronized cells released into S phase confirmed slower DNA replicat PMID:36702483
- RAD2 (ssDNA endodeoxyribonuclease RAD2): overexpression, classical genetics, 2 micron based plasmid overexpression (10-40 copies/cell), slight delay in cell cycle progression PMID:20222011
- PFK2 (6-phosphofructokinase subunit beta): null, classical genetics, delay in cell cycle progression from G1 into S phase, and from S into G2/M phase PMID:41816908
- EBP2 (Ebp2p): reduction of function, classical genetics PMID:15515129
- BUD14 (protein phosphatase regulator BUD14): null, classical genetics, α-factor block release, slight delay in cell cycle entry (budding and SPB separation) and anaphase onset (spindle elongation PMID:39296336; reduction of function, classical genetics, α-factor block release, slight delay in cell cycle entry (budding and SPB separation) and anaphase onset (spindle elongation PMID:39296336
- ASE1 (Ase1p): misexpression, classical genetics PMID:9036857
- UIP4 (Uip4p): null, classical genetics, increase in the time required for nuclear division PMID:35171083
- CDC45 (DNA replication initiation factor CDC45): conditional, classical genetics, permissive temperature (30°C) | alpha factor block release, delay in G1 phase exit and S phase entry, resulting in delayed entry into G2 phase PMID:40139510; conditional, classical genetics, permissive temperature (23°C) | alpha factor block release, DNA synthesis is delayed, beginning at 75 min compared to 45-60 min in wt cells, and progression thr PMID:40139510
- POG1 (Pog1p): overexpression, classical genetics PMID:25073408
- FMP45 (Fmp45p): null, classical genetics, cell cycle progression is significantly delayed in the null mutant PMID:41386832
- RPN4 (stress-regulated transcription factor RPN4): null, classical genetics, alpha-factor block release, increased fraction of budded cells which take longer to complete cell division, indicative of a post PMID:11248031
- ATP2 (F1F0 ATP synthase subunit beta): null, classical genetics, alpha factor block release, growth and cell cycle progression of the null mutant is similar to synchronized wt cells until G2/M  PMID:36030696; reduction of function, classical genetics, alpha factor block release, growth and cell cycle progression of the phosphoresistant mutant is similar to synchronized wt cells PMID:36030696
- GLE2 (RNA export factor GLE2): null, classical genetics PMID:28776765

Further genes annotated to more specific terms (1):
- FUN30 (DNA-dependent ATPase FUN30)
